# first spliceosomal transesterification activity (GO:0000384)

Organism: Homo sapiens
Source: miEAA, GO Annotations indirect mature

microRNAs (74):
- hsa-miR-512-3p
- hsa-miR-17-5p
- hsa-miR-450a-1-3p
- hsa-miR-6855-5p
- hsa-miR-4435
- hsa-miR-588
- hsa-miR-1266-5p
- hsa-miR-4797-5p
- hsa-miR-520b-3p
- hsa-miR-5685
- hsa-miR-548s
- hsa-miR-520g-3p
- hsa-miR-421
- hsa-miR-6720-3p
- hsa-miR-93-5p
- hsa-miR-3194-5p
- hsa-miR-3913-5p
- hsa-miR-520a-3p
- hsa-miR-9500
- hsa-miR-520h
- hsa-miR-302a-3p
- hsa-miR-4298
- hsa-miR-1304-3p
- hsa-miR-4701-5p
- hsa-miR-302e
- hsa-miR-302c-3p
- hsa-miR-4731-5p
- hsa-miR-372-3p
- hsa-miR-6794-3p
- hsa-miR-4441
- hsa-miR-519d-3p
- hsa-miR-6513-5p
- hsa-miR-186-3p
- hsa-miR-3940-5p
- hsa-miR-6807-5p
- hsa-miR-4536-3p
- hsa-miR-3122
- hsa-miR-6793-5p
- hsa-miR-4438
- hsa-miR-4270
- hsa-miR-668-5p
- hsa-miR-3187-3p
- hsa-miR-106b-5p
- hsa-miR-20b-5p
- hsa-miR-150-5p
- hsa-miR-4639-3p
- hsa-miR-193b-5p
- hsa-miR-20a-5p
- hsa-miR-302b-3p
- hsa-miR-106a-5p
- hsa-miR-887-5p
- hsa-miR-129-5p
- hsa-miR-1302
- hsa-miR-520d-3p
- hsa-miR-302d-3p
- hsa-miR-3170
- hsa-miR-5007-5p
- hsa-miR-211-3p
- hsa-miR-671-5p
- hsa-miR-526b-3p
- hsa-miR-4518
- hsa-miR-520e-3p
- hsa-miR-6821-5p
- hsa-miR-4507
- hsa-miR-7151-3p
- hsa-miR-7155-5p
- hsa-miR-373-3p
- hsa-miR-5589-5p
- hsa-miR-6754-5p
- hsa-miR-519c-3p
- hsa-miR-4690-3p
- hsa-miR-4252
- hsa-miR-4687-5p
- hsa-miR-520c-3p
